Organism: Homo sapiens
Source: Probes & Drugs

Targets (11):
- MAPT (microtubule associated protein tau): biochemical pActivity 4.8
- NFKB2 (nuclear factor kappa B subunit 2): biochemical pActivity 5.6
- NFKB1 (nuclear factor kappa B subunit 1): biochemical pActivity 5.6
- NPC1 (NPC intracellular cholesterol transporter 1): biochemical pActivity 5.8
- RORC (RAR related orphan receptor C): biochemical pActivity 4.78
- ALDH1A1 (aldehyde dehydrogenase 1 family member A1): biochemical pActivity 4.6
- RELA (RELA proto-oncogene, NF-kB subunit): biochemical pActivity 5.6
- RAB9A (RAB9A, member RAS oncogene family): biochemical pActivity 6.4
- LMNA (lamin A/C): biochemical pActivity 6.95
- AMPC: biochemical pActivity 5.35
- SMN1 (survival of motor neuron 1, telomeric): biochemical pActivity 6.25

Compound: WAY-631262
